GO term: microfilament motor activity
Species: Sus scrofa
Database: Gene Ontology annotations
Description: A motor activity that generates movement along a microfilament, driven by ATP hydrolysis.
Identifier: GO:0000146
Synonyms: actin filament motor activity; actin-activated ATPase activity; actin-dependent ATPase activity; actin-filament motor activity
Parent terms: is a cytoskeletal motor activity; is a polypeptide conformation or assembly isomerase activity; is a ATP-dependent activity
Child terms with annotated genes: plus-end directed microfilament motor activity (1)
Aspect: molecular function
Evidence codes: IBA biological aspect of ancestor; IC inferred by curator; IDA direct assay; IEA electronic annotation

Genes annotated directly (8):
- MYH9 (myosin heavy chain 9): enables, IBA; IEA
- MYL6 (myosin light chain 6): enables, IC PMID:16953301; IDA PMID:16953301; IBA
- MYO3B (myosin IIIB): enables, IBA; IEA
- MYO9B (myosin IXB): enables, IEA; IBA
- ACTC1 (actin alpha cardiac muscle 1): enables, IEA
- MYO1B (myosin IB): enables, IBA; IEA
- MYO9A (myosin IXA): enables, IEA; IBA
- MYO7A (myosin VIIA): enables, IEA; IBA

Genes annotated directly: enables, IBA (21):
- MYH7 (myosin heavy chain 7)
- MYH13 (myosin heavy chain 13)
- MYH4 (myosin, heavy chain 4, skeletal muscle)
- MYO1H (myosin IH)
- MYO5B (myosin VB)
- MYH11 (myosin heavy chain 11)
- MYH7B (myosin heavy chain 7B)
- MYH2 (myosin, heavy chain 2, skeletal muscle, adult)
- MYH3 (myosin heavy chain 3)
- MYO1G (myosin IG)
- MYO1A (myosin IA)
- MYO1E (myosin IE)
- MYO1C (myosin IC)
- MYO1F (myosin IF)
- MYO6 (myosin VI)
- MYH8 (myosin heavy chain 8)
- A0A8W4FFN5
- MYO1D (myosin ID)
- MYO5A (myosin VA)
- MYH1 (myosin, heavy chain 1, skeletal muscle, adult)
- MYO5C (myosin VC)

Further genes annotated to more specific terms (1):
MYO10
